Organism: Homo sapiens
Source: Gene Ontology annotations
Aspect: molecular function
Evidence codes: IDA direct assay

Genes annotated directly (1):
- MINDY2 (MINDY lysine 48 deubiquitinase 2): enables, IDA PMID:28082312

GO term: K11-linked polyubiquitin modification-dependent protein binding
Binding to a protein upon poly-ubiquitination formed by linkages between lysine residues at position 11 in the target protein.
Identifier: GO:0071795
Parent terms: is a polyubiquitin modification-dependent protein binding
